# tRNA (cytidine(34)-2'-O-ribose)-methyltransferase activity

Organism: Gallus gallus
Source: Gene Ontology annotations
Aspect: molecular function
Evidence codes: IBA biological aspect of ancestor

Catalysis of the reaction: cytidine(34) in tRNA + S-adenosyl-L-methionine = 2'-O-methylcytidine(34) in tRNA + H+ + S-adenosyl-L-homocysteine.

Genes annotated directly (1):
- FTSJ1 (FtsJ RNA methyltransferase homolog 1 (E. coli)): enables, IBA

Identifier: GO:0141098
Synonyms: tRNA (cytidine 34-2'-O)-methyltransferase activity; tRNA (cytidine(34)-2'-O)-methyltransferase activity
Parent terms: is a tRNA (cytidine) methyltransferase activity
